ATAD2B (Homo sapiens): relations recorded in curated interaction databases

ATAD2B interacts with CSNK2B (BioGRID) [PMID 35271311]; H3-3A (BioGRID) [PMID 36089195]; H3-3B (BioGRID) [PMID 36089195]; H3C1 (BioGRID) [PMID 36089195]; H3C10 (BioGRID) [PMID 36089195]; H3C11 (BioGRID) [PMID 36089195]; H3C12 (BioGRID) [PMID 36089195]; H3C2 (BioGRID) [PMID 36089195]; H3C3 (BioGRID) [PMID 36089195]; H3C4 (BioGRID) [PMID 36089195]; H3C6 (BioGRID) [PMID 36089195]; H3C7 (BioGRID) [PMID 36089195]; H3C8 (BioGRID) [PMID 36089195]; HMGN5 (BioGRID) [PMID 35271311]; NUMA1 (BioGRID) [PMID 35271311]; NUP43 (BioGRID) [PMID 37689310]; RNF123 (BioGRID) [PMID 29676528]; SCRIB (IntAct) [PMID 24550280]; SIRT7 (BioGRID) [PMID 22586326]; SNRNP40 (BioGRID) [PMID 37689310]; VIRMA (BioGRID) [PMID 29507755].